GO term: male meiosis I
Species: Xenopus laevis
Database: Gene Ontology annotations
Description: A cell cycle process comprising the steps by which a cell progresses through male meiosis I, the first meiotic division in the male germline.
Identifier: GO:0007141
Synonyms: male meiosis I nuclear division
Parent terms: is a meiosis I; is a male meiotic nuclear division
Aspect: biological process
Evidence codes: ISS sequence or structural similarity

Genes annotated directly (2):
- ddx4.L (DEAD-box helicase 4 L homeolog): acts upstream of or within, ISS
- mybl1.L (MYB proto-oncogene like 1 L homeolog): acts upstream of or within, ISS
